Potassium channel
Homo sapiens, Harmonizome dataset InterPro Predicted Protein Domain Annotations

Link: https://www.ebi.ac.uk/interpro/entry/IPR003091
Set type: protein domain
Association: protein-protein domain associations by sequence similarity to domain signatures
Measurement: association by computational motif search

Genes (33):
- KCNV2 (potassium voltage-gated channel modifier subfamily V member 2)
- KCNQ4 (potassium voltage-gated channel subfamily Q member 4)
- KCNA7 (potassium voltage-gated channel subfamily A member 7)
- KCNB1 (potassium voltage-gated channel subfamily B member 1)
- KCNS1 (potassium voltage-gated channel modifier subfamily S member 1)
- KCNMA1 (potassium calcium-activated channel subfamily M alpha 1)
- KCNA5 (potassium voltage-gated channel subfamily A member 5)
- KCNC4 (potassium voltage-gated channel subfamily C member 4)
- KCND2 (potassium voltage-gated channel subfamily D member 2)
- KCNS2 (potassium voltage-gated channel modifier subfamily S member 2)
- KCNC3 (potassium voltage-gated channel subfamily C member 3)
- KCNS3 (potassium voltage-gated channel modifier subfamily S member 3)
- KCNG4 (potassium voltage-gated channel modifier subfamily G member 4)
- KCNA10 (potassium voltage-gated channel subfamily A member 10)
- KCNC2 (potassium voltage-gated channel subfamily C member 2)
- KCNV1 (potassium voltage-gated channel modifier subfamily V member 1)
- KCNB2 (potassium voltage-gated channel subfamily B member 2)
- KCNG1 (potassium voltage-gated channel modifier subfamily G member 1)
- KCNQ1 (potassium voltage-gated channel subfamily Q member 1)
- KCNA1 (potassium voltage-gated channel subfamily A member 1)
- KCNG3 (potassium voltage-gated channel modifier subfamily G member 3)
- KCNA6 (potassium voltage-gated channel subfamily A member 6)
- KCNG2 (potassium voltage-gated channel modifier subfamily G member 2)
- KCNA2 (potassium voltage-gated channel subfamily A member 2)
- KCNF1 (potassium voltage-gated channel modifier subfamily F member 1)
- KCNQ5 (potassium voltage-gated channel subfamily Q member 5)
- KCND3 (potassium voltage-gated channel subfamily D member 3)
- KCND1 (potassium voltage-gated channel subfamily D member 1)
- KCNA3 (potassium voltage-gated channel subfamily A member 3)
- KCNQ2 (potassium voltage-gated channel subfamily Q member 2)
- KCNQ3 (potassium voltage-gated channel subfamily Q member 3)
- KCNA4 (potassium voltage-gated channel subfamily A member 4)
- KCNC1 (potassium voltage-gated channel subfamily C member 1)
